abdominal neuroblast NB5-6
Drosophila melanogaster, Alliance of Genome Resources curated wild-type expression

Neuroblast NB5-6 found in an abdominal segment. It generates 3 to 5 interneurons and 2 to 6 glial cells.

Identifier: FBbt:00001379
Synonyms: A1-A10 neuroblast NB5-6; abdominal neuroblast NB5-6; NB 5-6A; NB5-6A; neuroblast NB5-6 of abdomen; neuroblast NB5-6 of abdominal segment
Parent terms: is a neuroblast NB5-6; is a abdominal neuroblast

Genes expressed here (10):
- exd (extradenticle): (embryonic stage 11, immunohistochemistry) PMID:20485487; (embryonic stage 15, immunohistochemistry) PMID:20485487; 6 more
- Abd-B (Abdominal B): (embryonic stage 15, immunohistochemistry) PMID:20485487; (embryonic stage 17, immunohistochemistry) PMID:20485487; 5 more
- Ubx (Ultrabithorax): (dorsal closure stage, immunohistochemistry) PMID:20485487; (embryonic stage 16, immunohistochemistry) PMID:20485487; 5 more
- nub (nubbin): (embryonic stage 10, immunohistochemistry) PMID:20485487; (early extended germ band stage, immunohistochemistry) PMID:20485487; 3 more
- lbe (ladybird early): (embryonic stage 12, in situ reporter) PMID:20485487; (embryonic stage 16, in situ reporter) PMID:20485487; 6 more
- Antp (Antennapedia): (embryonic stage 14, immunohistochemistry) PMID:20485487; (embryonic stage 17, immunohistochemistry) PMID:20485487; 5 more
- hb (hunchback): (embryonic stage 9, immunohistochemistry) PMID:20485487; (embryonic stage 8, immunohistochemistry) PMID:20485487; 1 more
- Kr (Kruppel): (early extended germ band stage, immunohistochemistry) PMID:20485487; (embryonic stage 9, immunohistochemistry) PMID:20485487; 3 more
- hth (homothorax): (embryonic stage 13, in situ reporter) PMID:20485487; (embryonic stage 17, in situ reporter) PMID:20485487; 6 more
- abd-A (abdominal A): (embryonic stage 17, immunohistochemistry) PMID:20485487; (embryonic stage 13, immunohistochemistry) PMID:20485487; 5 more
